Organism: Mus musculus
Source: miEAA, miRWalk GO mature

microRNAs (5):
mmu-miR-124-3p mmu-miR-503-5p mmu-miR-181a-5p mmu-miR-370-3p mmu-miR-455-3p

microRNA set: GO0060836 lymphatic endothelial cell differentiation
